MRSA - Methicillin resistant Staphylococcus aureus infection
Homo sapiens, DisGeNET, all sources

UMLS: C0343401
Class: Disease or Syndrome

Score 0.1 to 0.3 (4):
- SLC9A6 (solute carrier family 9 member A6)
- SUMF2 (sulfatase modifying factor 2)
- MAVS (mitochondrial antiviral signaling protein)
- SFTPA1 (surfactant protein A1)

Score below 0.1, mostly text-mined (218):
CCL28, DOCK3, NUCB1, PEBP1, PKD1, MED1, PPBP, TST, TST1, CAMP, HCCS, IL6, TNF, AGR2, TSPO, CAT, CHRM3, CRP, DAP, DHFR, IL17A, SEA, STAR, PER2, GDF15,
RMC1, TXNDC12, TLR9, LYPD4, ALB, CDK7, EDNRB, ELK3, EPHB1, FLT3, IL1B, MSRA, CCL7, SLC6A2, SMN1, SMN2, TLR2, VWF, CCDC6, RECK, AURKB, POT1, SLC17A5, FLVCR1, RHOF,
RNF34, BTBD8, SFTPA2, ACHE, ACP3, AFM, APRT, BAG1, BID, CD5L, CD80, CDC42, CEL, CTSC, ERCC8, LTB4R, CMM, COX8A, CSF2, CSH1, CSH2, CTAA1, CYLD, CYP1A2, CYP2E1,
DAPK3, ACE, TIMM8A, DNASE1, ATN1, EDNRA, ELANE, EPHA3, EPHX2, EPRS1, ERN1, ESAT, F11, FARSA, FCGR3A, FER, FGF2, FLT4, FN1, FUT2, CBLIF, GLB1, HIF1A, HMOX1, NR4A1,
HOXD13, HSPA9, HSPD1, IARS1, IFNG, CXCL8, ITGAM, LNPEP, LYZ, MBL2, ME1, MFAP1, MMP2, MMP9, MUC5AC, NFKB1, NHS, NOS3, PAEP, REG3A, PCP4, SERPINB6, PLG, SERPINF2, POMC,
PRKCD, RARB, SAFB, CCL1, CCL2, CCL4, CCL20, PMEL, STIL, SIPA1, SPG7, SPRR2A, SULT1A1, TFPI, TGFBR1, TGM2, TOP2A, TYMS, ST8SIA4, BRD3, CDR3, MLRL, LAGE3, TKTL1, CPZ,
ASAP2, PKD2L1, SCAF11, HACD1, MSC, ABCG2, CXCL14, CCL4L2, TTI1, TSHZ1, RTN3, CAP1, SORBS1, PLK4, MRPS30, PAPOLA, SLC27A5, PDAP1, TUSC2, DLGAP4, MAU2, BRD4, PADI4, OSBP2, BACE2,
IL17B, PYCARD, ICOS, IL20, IL22, ASAP1, HSPA14, GLRX5, ANLN, SMOX, MKS1, MTPAP, NUDT11, IARS2, EXOC1, CHPT1, MRTFA, TNMD, XYLT2, NBEAL1, DHDDS, SLC25A31, PARP9, FAR1, ZDHHC16,
ZGPAT, MLIP, NLRP3, TWIST2, AGR3, PTCRA, IL4I1, HCA1, PGP, GEN1, CCL4L1, MUPP, AFA1, MFT2, LINC01672, MYMX, AK6, ORI6
